Organism: Rattus norvegicus
Source: Reactome, Enrichment Map gene sets
Note: members projected from human orthologs

Genes (39):
Adrm1, Per1, Per2, Per3, Psma1, Psma2, Psma3, Psma4, Psma5, Psma6, Psma7, Psmb1, Psmb2, Psmb3, Psmb4, Psmb5, Psmb6, Psmb6l1, Psmb7, Psmc1, Psmc2, Psmc3, Psmc4, Psmc5, Psmc6,
Psmd1, Psmd11, Psmd12, Psmd13, Psmd14, Psmd2, Psmd3, Psmd6, Psmd7, Psmd8, Rps27a, Ubb, Ubbl1, Ubc

Pathway: Degradation of CRY and PER proteins
Identifier: R-RNO-9932298.1
